Organism: Saccharomyces cerevisiae S288C
Source: Alliance of Genome Resources disease annotations
Evidence codes: IEA electronic annotation

Associated genes (1):
- PDE2 (3',5'-cyclic-nucleotide phosphodiesterase PDE2): marker via orthology, IEA based on Pde4a (Rno)

Disease: brucellosis
A primary bacterial infectious disease that is caused by the bacteria of the genus Brucella, when humans come in contact with contaminated animals or animal products or ingestion of infected food products. The disease has symptom fever, has symptom sweat, has symptom headache, has symptom back pain, has symptom physical weakness, has symptom joint pain and has symptom fatigue.
Identifier: DOID:11077
Synonyms: brucelloses; Cyprus fever; Cyprus fevers; Malta fever; Maltese fever; pulmonary brucelloses
Parent terms: is a primary bacterial infectious disease; is a Gram-Negative Bacterial Infections
